dibenzo-p-dioxin catabolic process
Homo sapiens, Gene Ontology annotations

The chemical reactions and pathways resulting in the breakdown of dibenzo-p-dioxin, a substance composed of two benzene rings linked by two ether bonds.

Identifier: GO:0019341
Synonyms: dibenzo-p-dioxin breakdown; dibenzo-p-dioxin catabolism; dibenzo-p-dioxin degradation
Parent terms: is a dibenzo-p-dioxin metabolic process; is a xenobiotic catabolic process; is a small molecule catabolic process
Aspect: biological process
Evidence codes: IEA electronic annotation

Genes annotated directly (1):
- CYP1A1 (cytochrome P450 family 1 subfamily A member 1): involved in, IEA
